Factor: Rnf2 (ring finger protein 2)
Species: Mus musculus
Database: ChIP-Atlas target genes
Method: ChIP-seq peaks within 1 kb of the transcription start site, averaged over public experiments; at most 1,000 genes are listed

Genes ranked by mean peak score (1000):
Sspn, Hdac2, Tlx2, Meiosin, Zcwpw1, Spop, Ikzf3, Cgas, Plxnd1, Zfp280d, Ptger3, Nr5a1, Micu2, Aldh1a2, Trank1, 2810459M11Rik, H2-T7, Stag3, Gpc2, 1110032F04Rik, Ca7, Mepce, Aip, Npr1, Foxe3,
Asmt, Rasef, Sidt1, Trim2, Tal1, Tafa2, Adra1d, Adrb1, Cdk5r2, Alx3, Fam43b, Begain, Cacna1c, Gsg1l, Slc6a20a, D430041D05Rik, Gata5, Smim32, Bmp6, Nkx2-4, Nwd2, Ffar4, Cxcr4, Pfdn4, Gm13889,
Disc1, Trim44, Tox2, Atoh8, Kcnk13, Emilin3, Tdrkh, Sowaha, Map3k21, Cyp24a1, Ptf1a, Sox18, Ciart, Coch, Gnas, Ak5, Prss12, Rbm46, Kbtbd7, Plxna4, H2-Q9, H2-Q7, Ovol1, Tbx21, Prok2,
Kbtbd6, Rab8a, Fgf3, Tmem178, Obscn, Lmo2, Cc2d1a, Brme1, Bhlhe23, Fbn2, Fstl4, Ube2q1, Crybg1, Hspa1b, Eif5a2, Cyp1b1, Hoxd1, Grm6, Pkp1, Trp73, Zar1, Nefl, Shisa3, Dchs2, Gnal,
Gm10710, Igfbp5, Lingo1, Ppp1r3d, Fam217b, Rasd2, Spon1, Avpr1a, Anapc11, Alyref, Gpr176, Tlcd4, Dlk1, Rprml, Col19a1, Hspa1a, Cxcl12, Nbl1, Ltbp2, Glis3, Cdh22, Doc2b, Rtn4rl1, Pxdc1, Kcnd3,
Wrap73, Maml3, Hspa1l, Gpr88, Sox30, Shisa9, Efhd1, Frzb, Mfsd2a, Ghsr, Shisa6, Nefm, Plxnc1, H2-Q10, H2-K1, Nfix, Fgf15, Fgf16, Susd1, Ankrd33b, Dgat2, Fhdc1, Neto2, Neurod2, Pogk,
Tnxb, Lrrc75b, Fam90a1b, Cmc1, Grem1, Gm266, Gbx1, St8sia6, E2f6, Apoo, Nell1, Cacnb2, Slc6a4, Npr3, Alkal2, Pdzrn3, Hs3st2, Rbfox3, Rasgrf1, Foxq1, Ndnf, Tmem163, Ngef, Bnc1, Ascl2,
Pcdhac2, Kcnk12, Ddx4, Ppm1l, Sgpp2, Grm4, Rassf10, Dsp, Rnf150, Tgfbr3, Jakmip3, Fibcd1, Chrm3, Maf, Slc24a4, Rnf130, Hs3st3a1, Sel1l3, Mdga2, Nrxn1, Rabl6, Ntng1, Man1c1, Hdgfl3, Nfia,
Foxi3, Kcnk2, Col27a1, Smad6, Kctd8, Barx2, Sema5b, Oxtr, Fat4, Dmbx1, Neurog1, Gpr25, Slc7a2, Npas2, C2cd4d, Sez6l, Phlda2, Zbtb16, Kctd12, Fgf5, Lox, Trhde, Syt12, Esrrb, Vash2,
Lrrc10b, Lrrc38, Kcnk9, C1ql2, Pde8a, Ptpru, Znrf4, Prkg2, Kcng3, Bean1, Aqp5, Gsc2, Amer2, Htra1, Tent5c, Cacnb4, Megf11, Ralyl, Paqr9, Ddx43, Hoxd13, Dtx4, Shisal1, Tbc1d1, Snap91,
Fam174b, Slc35d3, Lingo2, Sfi1, Dlgap2, Shisa8, Crhr1, Oprd1, Plk5, Csmd1, Mafa, Serf1, Wnt7a, Pcgf5, Rassf5, Obi1, Caln1, Cops7a, Htr5b, Kcna1, Hspa2, Anks1b, Klf14, Sgk3, Slc9a2,
Fgf12, Kcnj4, Tril, Syt6, Wnt6, Hs6st3, Retreg2, Cnppd1, Mllt1, Cdc50b, Dpf3, Lrrc7, Dmrt1, Gjb2, She, Gcnt4, Fgfr3, Twist2, Kcna3, Mroh5, Nhsl2, Cpeb1, Kif26b, Wnt4, Msx3,
Nes, Ephb1, Slc30a3, Tdrd6, Ankrd34b, Tex19.1, H60b, Scn4b, Zfp703, Wnt2b, Adamts8, Vopp1, Stac2, Pcsk5, Inafm2, Klhl22, Irf2, Sfrp5, BC034090, Wnt5b, Flnc, Dhx40, Bhlha9, Dlx3, Kbtbd13,
Nptx2, Eomes, Reln, Adamts5, Tpbgl, Foxp1, Rax, Tacstd2, Npy, Gfra4, Adamtsl3, Tbc1d4, Cnih3, Sntb1, Pknox2, Tafa5, Galnt17, Sycp1, Lratd2, Adgra2, Prr35, Tmem74b, Ihh, Mei1, Irf5,
Dnaja4, Jph1, H2-L, H2-D1, Ctif, Col12a1, Pkdcc, Popdc3, Ltk, Kcng2, Gpr50, Ecel1, Rgs7bp, Runx1t1, Kcnf1, Sh3rf3, Abtb3, Efcc1, Tbc1d30, Nsg1, Ptprt, Kcnk6, Bmp2, Stk39, Ssbp2,
Pabpc1l2a, Npnt, Arhgef26, Klrg2, Casp7, Ripk4, Ascl1, Ildr2, Adamts2, Ptprm, Adra2a, Zfp385b, Gcgr, Lonrf3, Esrrg, Gabra5, Alx1, Fem1al, Fgf13, Pitpnm3, Syt2, Col13a1, Hcn4, Ap1b1, Pth1r,
Fam78a, Ca10, Nog, Dnajb3, Lhx2, Pdzrn4, Tex12, Ripply2, Tmem132e, Rhbdl3, Pabpc1l2b, Grb10, Mga, Rrs1, Cabp7, Smc1b, Ube2ql1, Myrip, Cebpa, Top6bl, Adcy8, Penk, Zfpm2, Garem2, 3110082J24Rik,
Pak6, Sox6, Bhlhe22, Syndig1, Nptxr, Fbxo33, Abtb2, Wnt9b, Tasor, Uqcc2, Eya2, Slc6a17, Adgrl3, Zbtb7c, Zmiz1, Flt3, Cbfa2t3, Ntn4, Cdk14, Gpr150, Svep1, Tpm1, Rbm20, Runx3, Eya4,
Cacna1g, Cacna1i, Ripor2, Fzd2, Slc22a21, Ddah1, Kdr, Creb5, Dock10, Sgcz, Piezo2, Zfp800, Fbn1, Meioc, Nptx1, Klhl40, Glis1, Ntrk3, Sypl2, Lrfn5, Nol4, T, Ankrd63, Trim62, Foxl1,
Fam20c, Rgs10, Ptpdc1, Clmp, Rarres1, Igfbp4, Cdh8, Pou3f1, Atp8b1, Kif2a, Kcnc2, Galnt3, Ptch1, Egr4, Gad2, Nefh, Prkg1, Dach1, Kl, Epha5, Rasgrf2, Fut4, Fer, Ccdc158, Colgalt2,
Kcna6, Slc18a3, Npbwr1, Prkce, Aebp1, Cadps2, C1ql3, Cpne7, Spag6, Ier5, Col26a1, Slc1a2, Slco3a1, Fgf8, Nkx2-9, Hsf5, Boll, Nkd1, Bmp3, Sdk2, Tesmin, Stk32c, Adra2b, Pag1, Prkar2a,
Ptx3, Sox10, Lypd6b, Nos2, Fras1, Limch1, Zfhx4, Scn5a, Prickle1, Spata22, Pgcka1, Plcl1, Erfl, Htra4, Nrp1, Sstr1, Slc35f3, Crabp1, Elfn2, Erbb4, Syne2, Dchs1, Flt1, Adamts1, Rnf217,
Samd5, Col4a2, Col4a1, Ptprs, Fbll1, Lrrfip1, Zfp467, Arg2, Cacna1h, Kcna7, Itpripl2, Homer2, St6gal2, Adcy5, Tll1, Ajap1, Arhgap9, Clcf1, B4galnt1, Cxcl14, Sytl2, Cldn23, Wnt3a, Pfkfb3, Grin2c,
Chst8, Kcnq4, Pde3b, Clic6, Cdkn2c, Slit1, Col14a1, Fzd9, Ppp1r1b, Cux1, Sox7, Srd5a2, Crmp1, Synm, Igfbpl1, Abhd15, Wnk2, Sorcs3, Tbr1, Cited1, Foxo6, Adora1, C1ql1, Csf1, Emilin2,
Atp10a, Tmem132b, Oxct2b, Grin2b, Kcna2, Tcf24, Gpbp1, Clptm1l, Htr1b, Bmp1, Igf2r, Cetn3, Dipk1c, Ikzf1, Prrx1, Fjx1, Fignl2, Fzd1, Entrep2, Gabbr2, Slc25a25, Slc60a1, Ebf1, Satb1, Rflnb,
Mesp2, Mypop, Kctd1, Zfp804a, Neto1, Adgrb2, Pparg, Vsx2, Olig1, Slc44a5, Kcnk4, Sez6, Sdf4, B3galt6, Ppp1r9b, Nell2, Osmr, Eml6, Rspo2, Rab20, Nat8l, Vwa2, Rbp4, Cd14, Adam12,
Gsc, Ntrk1, 2510009E07Rik, Ret, H2-Q8, H2-Q6, Adamts17, Naif1, Rgs9bp, Gtf2f2, Trio, Lipe, Kcnq5, Prkch, Grm8, Sfrp1, Atl3, Lats2, Kirrel3, Ocln, Med31, 4930563E22Rik, D930020B18Rik, Fmnl1, Fam181b,
Agap2, Fli1, Spata18, Pthlh, Insyn1, Kcnc4, Pom121, Trib2, Zeb2, Peli2, Cachd1, Mapt, Lonrf2, Gadd45g, Vps16, Pced1a, Slc6a2, Alx4, Celsr2, Cd83, Prkag2, Prph, Smim43, Kbtbd11, Hoxd3,
Gm3411, Foxd4, Chst2, Dgki, Sowahd, Gsx2, Nppc, Cnr1, Ppp3cc, Foxd2, Slc30a10, Hpse, Mcrip1, Slc30a4, Insm2, Irx6, Nrg2, Celf4, Smoc2, Negr1, Arpp21, Mael, Tigd5, Eef1d, Gas2,
Fam131b, Lrrk1, Grin2a, Grid1, Sowahb, Fancf, Papolb, Nalf1, Scube1, Jph3, Zfp623, Cyp26a1, Bdnf, Tmcc3, Dmrt2, Grm7, Igfbp3, Osbpl6, Sfmbt1, Podxl, Hr, Vav3, Shc3, Hs3st6, Galnt16,
Hopx, Tmtc3, Cep290, Kbtbd12, Slc4a4, Acot5, Chsy3, Stk31, Prr18, Henmt1, Tmem200a, Mecom, Ppp1r3g, Ntrk2, Tiam2, Gpc6, Prex2, Fst, Oasl1, Ripply3, Foxd1, Gfra2, Sobp, Pou4f3, Gad1,
Tmem271rt, Adgrg6, Htr7, Bmp7, Moxd1, Pbx3, Bcl2, Cdc20b, Arhgap6, Ccdc85c, Lypd4, Dmrtc2, Gm2237, Adamts18, Arsb, Trpc3, Bmper, Nav2, Rnf228, Usp47, Egr2, Sphk1, Slc2a13, Tfap2e, Mdga1,
Twist1, Atp6v1c2, Zfp692, Enpp1, Mmp15, Slc24a3, Dok6, H2-Q1, Tmem229a, Pde3a, Nos1ap, Ovol2, Gas1, Ptger4, Pom121l2, Apba2, Mixl1, Fam78b, Parp12, Cbln2, Unc5b, Ptpn5, Phf7, Bap1, Klhl29,
Mal, Nlgn1, Gpc5, Klhdc8a, Fgfr2, Fam163a, Parp8, Gm10406, Lhx8, Ebf4, Igsf21, Foxe1, Slc25a48, Bicc1, St8sia2, Cntln, Gm3500, Fut2b, Slc41a2, Adamts19, Jun, Adra2c, Misp3, Prdm14, Zbtb42,
Zhx2, Tmem132d, Astn2, Smap1, Vldlr, Shisa2, Slc45a3, Frat1, Tent5a, Nt5c2, Lhfpl3, Atp1b2, Cacna2d3, Dbndd2, Hes5, Rap1gds1, Oaf, Eva1c, Gabrb1, Slc39a8, Zfp469, Acot6, Rnf157, Kif1a, Grp,
Epb41l3, Kcnma1, Slc33a1, Emx2, Dusp2, Adamts3, Pcdh1, Kcnq2, Pde8b, Fat3, Pitx3, Hs3st5, Hoxa13, Gtf2ird2, Ly6h, Cavin1, Kcng1, Galnt14, Runx2, Ryr2, Galr1, Slc26a4, Rprm, Pllp, Chrd,
Dpysl4, Gfra1, Phf20, Peg12, Adcy7, Rgs6, Cdkn1c, Efna5, Nfatc1, Pou4f2, Gm3752, Drd5, Tmed3, Kdm3a, Tox, Cacna2d1, Lhfp, B4galnt2, Stx17, Vstm2b, Hs6st2, Tssk6, Ndufa13, Onecut1, Papss2,
Wscd1, Gucy2e, Ccdc166, Egflam, Gnai1, Pcdh18, Oxct2a, Ankrd27, Cryba2, Samd14, Hes2, Elfn1, Lipg, Dazl, Gab2, Chst15, Tmem200b, Thpo, Zfyve16, Grin3a, Wnt11, Ryr3, Gpc1, Lrrc26, Camk2d,
Hmga2, Fam110c, Tcam1, Gabra4, Mrs2, Tfap2b, Pgk1, Unc5d, Clstn2, Marchf3, Them6, Heg1, Hs3st4, Sertad4, Lpar3, Unc5a, Cpne2, Shcbp1l, Plekhd1, Chst7, Mcidas, Fmnl3, Plppr5, Otop1, Cables1,
Hcrtr1, Olig3, Vgll2, Slc8a3, Trabd2b, Shox2, Vsx1, Lypd1, Thrb, Rbm24, Ppm1h, Ina, Cracdl, Grid2, Tmem178b, Nipal2, Hoxd9, Elovl4, Nrg3, Bcan, Cldn5, Adcy1, Efnb2, Lrat, Gramd1b
